Curated Gene Ontology annotations of one organism
Evidence codes: ISS sequence or structural similarity

mitochondrial inner membrane (cellular component, GO:0005743)
- MT-CYB (Cytochrome b): located in, ISS

Organism: Ciconia ciconia
